Organism: Drosophila melanogaster
Source: Alliance of Genome Resources curated wild-type expression

Genes expressed here (1):
- Eaat2 (Excitatory amino acid transporter 2): (adult stage, in situ reporter) PMID:21484805

Structure: adult superior antennal lobe commissure
Dorsal-most of two commissures connecting the adult antennal lobes and running in front of the ellipsoid body, superior to the lateral ellipsoid body commissure (Ito et al., 2014).
Identifier: FBbt:00100351
Synonyms: sALC; superior AL commissure; superior antennal lobe commissure
Parent terms: is a adult antennal lobe commissure
